# nuclear membrane reassembly

Organism: Aspergillus nidulans FGSC A4
Source: Gene Ontology annotations
Aspect: biological process
Evidence codes: IBA biological aspect of ancestor

The reformation of the nuclear membranes following their breakdown in the context of a normal process.

Genes annotated directly: involved in, IBA (4):
- ANIA_01365 (ESCRT-III subunit protein vps20)
- ANIA_05632 (putative SNF7 family protein (Cta1))
- ANIA_07310 (putative vacuolar sorting protein SNF7 family protein)
- snf7

Identifier: GO:0031468
Parent terms: is a membrane assembly; is a nuclear membrane organization
